Growth hormone synthesis, secretion and action
Homo sapiens, miEAA, KEGG mature

microRNAs (1547):
hsa-miR-597-5p, hsa-miR-518e-5p, hsa-let-7f-1-3p, hsa-miR-4749-5p, hsa-miR-543, hsa-miR-548s, hsa-miR-298, hsa-miR-217-5p, hsa-miR-2110, hsa-miR-3614-3p, hsa-miR-1234-3p, hsa-miR-1252-3p, hsa-miR-5589-5p, hsa-miR-6514-3p, hsa-miR-302d-3p, hsa-miR-4318, hsa-miR-4651, hsa-miR-766-5p, hsa-miR-593-3p, hsa-miR-4659a-3p, hsa-miR-4796-3p, hsa-miR-548aq-3p, hsa-miR-548x-3p, hsa-miR-548g-5p, hsa-miR-6794-5p,
hsa-miR-6764-5p, hsa-miR-187-3p, hsa-miR-4487, hsa-miR-4659b-3p, hsa-miR-4292, hsa-miR-3674, hsa-miR-1301-3p, hsa-miR-4778-3p, hsa-miR-1225-5p, hsa-miR-564, hsa-miR-5680, hsa-miR-942-5p, hsa-miR-1185-1-3p, hsa-miR-105-5p, hsa-miR-6816-5p, hsa-miR-6849-3p, hsa-miR-487b-3p, hsa-miR-718, hsa-miR-6832-5p, hsa-miR-6872-3p, hsa-miR-4680-5p, hsa-miR-3622b-3p, hsa-miR-4266, hsa-miR-3919, hsa-miR-6516-3p,
hsa-miR-4518, hsa-miR-1267, hsa-miR-504-5p, hsa-miR-5087, hsa-miR-3160-5p, hsa-miR-199a-3p, hsa-miR-4420, hsa-miR-3148, hsa-miR-4793-3p, hsa-miR-642a-5p, hsa-miR-4715-3p, hsa-miR-548aq-5p, hsa-miR-101-3p, hsa-miR-21-3p, hsa-miR-522-3p, hsa-miR-512-5p, hsa-miR-3175, hsa-miR-34b-5p, hsa-miR-5585-3p, hsa-miR-15a-5p, hsa-let-7f-5p, hsa-miR-1296-5p, hsa-miR-493-5p, hsa-miR-4447, hsa-miR-4498,
hsa-miR-3614-5p, hsa-miR-4455, hsa-miR-4999-5p, hsa-miR-646, hsa-miR-4653-5p, hsa-miR-2117, hsa-miR-5591-5p, hsa-miR-7855-5p, hsa-miR-4317, hsa-miR-4469, hsa-miR-188-3p, hsa-miR-5787, hsa-miR-3159, hsa-miR-197-3p, hsa-miR-4714-5p, hsa-miR-624-5p, hsa-miR-1179, hsa-miR-4725-3p, hsa-miR-3689d, hsa-miR-548d-3p, hsa-miR-6134, hsa-miR-6081, hsa-miR-6769b-5p, hsa-miR-424-5p, hsa-miR-1281,
hsa-miR-1914-3p, hsa-miR-6786-5p, hsa-miR-518c-5p, hsa-miR-8084, hsa-miR-671-5p, hsa-miR-6769b-3p, hsa-miR-7161-5p, hsa-miR-1827, hsa-miR-27a-3p, hsa-miR-324-5p, hsa-miR-3149, hsa-miR-924, hsa-miR-374a-3p, hsa-miR-4676-3p, hsa-miR-371b-5p, hsa-miR-7110-3p, hsa-miR-335-5p, hsa-miR-4786-5p, hsa-miR-6831-3p, hsa-miR-634, hsa-miR-378f, hsa-miR-3605-5p, hsa-miR-140-3p, hsa-miR-489-3p, hsa-miR-6512-3p,
hsa-miR-765, hsa-miR-130b-5p, hsa-miR-6867-5p, hsa-miR-6749-3p, hsa-miR-6856-5p, hsa-miR-4656, hsa-miR-6129, hsa-miR-5003-5p, hsa-miR-4668-3p, hsa-miR-3667-3p, hsa-miR-6868-3p, hsa-miR-150-5p, hsa-miR-890, hsa-miR-708-5p, hsa-miR-3682-5p, hsa-miR-25-3p, hsa-miR-6795-5p, hsa-miR-4649-3p, hsa-miR-3916, hsa-miR-1226-5p, hsa-miR-432-5p, hsa-miR-4526, hsa-miR-3529-3p, hsa-miR-627-5p, hsa-miR-296-3p,
hsa-miR-93-3p, hsa-miR-492, hsa-miR-6829-3p, hsa-miR-6088, hsa-miR-125a-5p, hsa-miR-3190-5p, hsa-miR-6506-5p, hsa-miR-4770, hsa-miR-184, hsa-miR-6746-5p, hsa-miR-432-3p, hsa-miR-520h, hsa-miR-4642, hsa-miR-29c-3p, hsa-miR-548c-5p, hsa-miR-548o-5p, hsa-miR-30c-1-3p, hsa-miR-4753-3p, hsa-miR-1255a, hsa-miR-3202, hsa-miR-1178-5p, hsa-miR-4711-3p, hsa-miR-137-3p, hsa-miR-92a-1-5p, hsa-miR-7157-5p,
hsa-miR-520g-5p, hsa-miR-3671, hsa-miR-4530, hsa-miR-3714, hsa-miR-92a-2-5p, hsa-miR-6798-5p, hsa-miR-5194, hsa-miR-181b-5p, hsa-miR-4761-5p, hsa-miR-376c-3p, hsa-miR-6755-5p, hsa-miR-4481, hsa-miR-4433b-3p, hsa-miR-508-3p, hsa-miR-4287, hsa-miR-3913-5p, hsa-miR-19b-2-5p, hsa-miR-548an, hsa-miR-4781-3p, hsa-miR-4468, hsa-miR-6503-3p, hsa-miR-6880-5p, hsa-miR-6799-5p, hsa-miR-342-3p, hsa-miR-6770-5p,
hsa-miR-590-3p, hsa-miR-6885-5p, hsa-miR-181b-3p, hsa-miR-5591-3p, hsa-let-7e-5p, hsa-miR-5197-5p, hsa-miR-7977, hsa-miR-548ay-5p, hsa-miR-2278, hsa-miR-1225-3p, hsa-miR-128-1-5p, hsa-miR-148a-5p, hsa-miR-148b-3p, hsa-miR-221-5p, hsa-miR-4261, hsa-miR-593-5p, hsa-miR-4708-5p, hsa-miR-31-3p, hsa-miR-548ab, hsa-miR-6762-5p, hsa-miR-1227-3p, hsa-miR-508-5p, hsa-miR-4641, hsa-miR-6510-5p, hsa-miR-571,
hsa-miR-1273h-3p, hsa-miR-4662a-3p, hsa-miR-3196, hsa-miR-6077, hsa-miR-208a-3p, hsa-miR-301b-3p, hsa-miR-6072, hsa-miR-133b, hsa-miR-190a-3p, hsa-miR-4452, hsa-miR-5189-5p, hsa-miR-658, hsa-miR-585-5p, hsa-miR-5692a, hsa-miR-182-5p, hsa-miR-6127, hsa-miR-520f-5p, hsa-miR-7159-5p, hsa-miR-4638-3p, hsa-miR-5685, hsa-miR-520b-3p, hsa-miR-4684-5p, hsa-miR-449b-3p, hsa-miR-601, hsa-miR-3185,
hsa-miR-1224-3p, hsa-miR-3613-3p, hsa-miR-6817-3p, hsa-miR-7113-3p, hsa-miR-3119, hsa-miR-205-5p, hsa-miR-125b-5p, hsa-miR-363-3p, hsa-miR-4533, hsa-miR-3912-5p, hsa-miR-4328, hsa-miR-4646-5p, hsa-miR-5186, hsa-miR-4301, hsa-miR-2355-3p, hsa-miR-382-3p, hsa-miR-944, hsa-miR-520a-5p, hsa-miR-6511a-5p, hsa-miR-3064-3p, hsa-miR-30c-2-3p, hsa-miR-588, hsa-miR-448, hsa-miR-338-3p, hsa-miR-3616-3p,
hsa-miR-320d, hsa-miR-192-5p, hsa-miR-6716-5p, hsa-miR-655-5p, hsa-miR-212-5p, hsa-miR-490-5p, hsa-miR-4643, hsa-miR-26a-1-3p, hsa-miR-1825, hsa-miR-7159-3p, hsa-miR-218-5p, hsa-miR-330-3p, hsa-miR-381-3p, hsa-miR-3184-5p, hsa-miR-550a-3p, hsa-miR-4295, hsa-miR-3622a-3p, hsa-miR-1910-5p, hsa-miR-320b, hsa-miR-4753-5p, hsa-miR-383-3p, hsa-miR-4760-5p, hsa-miR-4758-5p, hsa-miR-19b-1-5p, hsa-miR-450a-2-3p,
hsa-miR-130b-3p, hsa-miR-1298-5p, hsa-miR-4418, hsa-miR-4659b-5p, hsa-miR-4467, hsa-miR-488-5p, hsa-miR-1285-3p, hsa-miR-5582-5p, hsa-miR-6840-3p, hsa-miR-499a-5p, hsa-miR-98-3p, hsa-miR-1-3p, hsa-miR-6804-5p, hsa-miR-644a, hsa-miR-6086, hsa-miR-18b-5p, hsa-miR-548e-5p, hsa-miR-512-3p, hsa-miR-4457, hsa-miR-510-5p, hsa-miR-548ak, hsa-miR-1297, hsa-miR-525-5p, hsa-miR-6808-3p, hsa-miR-6074,
hsa-miR-4433b-5p, hsa-miR-3127-5p, hsa-miR-6836-5p, hsa-miR-1908-3p, hsa-miR-6758-5p, hsa-miR-513a-3p, hsa-miR-3150b-3p, hsa-miR-1295b-5p, hsa-miR-323a-3p, hsa-miR-5589-3p, hsa-miR-5581-5p, hsa-miR-619-5p, hsa-miR-520c-5p, hsa-miR-4774-3p, hsa-miR-873-5p, hsa-miR-520c-3p, hsa-miR-6742-3p, hsa-miR-122b-3p, hsa-miR-573, hsa-miR-1273h-5p, hsa-miR-6778-3p, hsa-miR-548aw, hsa-miR-6807-5p, hsa-miR-5586-3p, hsa-miR-4514,
hsa-miR-6893-5p, hsa-miR-302b-5p, hsa-miR-433-3p, hsa-miR-656-3p, hsa-miR-6756-3p, hsa-miR-4504, hsa-miR-302d-5p, hsa-miR-29a-5p, hsa-miR-6891-3p, hsa-miR-222-3p, hsa-miR-151a-5p, hsa-miR-4325, hsa-miR-384, hsa-miR-6816-3p, hsa-miR-106a-3p, hsa-miR-376a-3p, hsa-miR-503-3p, hsa-miR-378e, hsa-miR-377-5p, hsa-miR-4539, hsa-miR-340-5p, hsa-miR-5590-5p, hsa-miR-3660, hsa-miR-654-5p, hsa-miR-3649,
hsa-miR-761, hsa-miR-302c-3p, hsa-miR-5683, hsa-miR-3163, hsa-miR-122-5p, hsa-miR-1181, hsa-miR-548ar-5p, hsa-miR-4762-3p, hsa-miR-4644, hsa-miR-205-3p, hsa-miR-548ap-3p, hsa-miR-191-5p, hsa-miR-4793-5p, hsa-miR-4428, hsa-miR-7107-5p, hsa-miR-3166, hsa-miR-202-3p, hsa-miR-6791-3p, hsa-miR-1909-3p, hsa-miR-6731-5p, hsa-miR-516b-5p, hsa-miR-548c-3p, hsa-miR-107, hsa-miR-4693-3p, hsa-miR-3937,
hsa-miR-1305, hsa-miR-4691-5p, hsa-miR-4448, hsa-miR-129-5p, hsa-miR-4640-5p, hsa-miR-485-5p, hsa-miR-1277-5p, hsa-miR-4260, hsa-miR-18a-5p, hsa-miR-5586-5p, hsa-miR-329-3p, hsa-miR-3145-5p, hsa-miR-4435, hsa-miR-181c-5p, hsa-miR-4784, hsa-miR-200c-3p, hsa-miR-548b-5p, hsa-miR-16-5p, hsa-miR-4680-3p, hsa-miR-939-5p, hsa-miR-3150a-3p, hsa-miR-6733-5p, hsa-miR-7156-3p, hsa-miR-6772-5p, hsa-miR-4493,
hsa-miR-623, hsa-miR-4429, hsa-miR-6738-5p, hsa-miR-3143, hsa-miR-888-3p, hsa-miR-4731-5p, hsa-miR-367-3p, hsa-miR-526a-5p, hsa-miR-95-5p, hsa-miR-4722-5p, hsa-miR-300, hsa-miR-4733-5p, hsa-miR-6869-5p, hsa-miR-1244, hsa-miR-483-5p, hsa-miR-6787-3p, hsa-miR-8081, hsa-miR-518f-5p, hsa-miR-545-3p, hsa-miR-4779, hsa-miR-1537-5p, hsa-miR-4535, hsa-miR-6883-5p, hsa-miR-4659a-5p, hsa-miR-196a-5p,
hsa-miR-9500, hsa-miR-22-3p, hsa-let-7d-5p, hsa-miR-4685-5p, hsa-miR-136-5p, hsa-miR-4701-3p, hsa-miR-647, hsa-miR-6842-3p, hsa-miR-4501, hsa-miR-367-5p, hsa-miR-4473, hsa-miR-6728-3p, hsa-miR-214-5p, hsa-miR-548as-3p, hsa-miR-4799-5p, hsa-miR-412-3p, hsa-miR-3609, hsa-miR-3926, hsa-miR-548j-5p, hsa-miR-4286, hsa-miR-452-5p, hsa-miR-501-3p, hsa-miR-196b-3p, hsa-miR-6508-3p, hsa-miR-548w,
hsa-miR-651-3p, hsa-miR-219b-5p, hsa-miR-4299, hsa-miR-6862-5p, hsa-miR-6875-5p, hsa-miR-7111-3p, hsa-miR-6854-3p, hsa-miR-6891-5p, hsa-miR-212-3p, hsa-miR-378b, hsa-miR-106b-5p, hsa-miR-6090, hsa-miR-2392, hsa-miR-34a-5p, hsa-miR-151b, hsa-miR-4763-5p, hsa-miR-181b-2-3p, hsa-miR-99a-5p, hsa-miR-96-3p, hsa-miR-3972, hsa-miR-548bb-5p, hsa-miR-6516-5p, hsa-miR-1202, hsa-miR-125a-3p, hsa-miR-613,
hsa-miR-7162-3p, hsa-miR-223-5p, hsa-miR-629-3p, hsa-miR-99b-5p, hsa-miR-5196-5p, hsa-miR-4263, hsa-miR-4500, hsa-miR-5007-5p, hsa-miR-3619-5p, hsa-miR-106a-5p, hsa-miR-3189-3p, hsa-miR-4733-3p, hsa-miR-7703, hsa-miR-139-3p, hsa-miR-203b-3p, hsa-miR-380-3p, hsa-miR-3134, hsa-miR-7-5p, hsa-miR-873-3p, hsa-miR-4646-3p, hsa-miR-486-3p, hsa-miR-4519, hsa-miR-200b-3p, hsa-miR-4689, hsa-miR-6889-5p,
hsa-miR-8053, hsa-miR-767-5p, hsa-miR-2682-3p, hsa-miR-185-5p, hsa-miR-4760-3p, hsa-miR-93-5p, hsa-miR-3191-5p, hsa-miR-1245b-5p, hsa-miR-155-5p, hsa-miR-7160-5p, hsa-miR-5002-5p, hsa-miR-501-5p, hsa-miR-6780a-3p, hsa-let-7c-5p, hsa-miR-5196-3p, hsa-miR-4635, hsa-miR-301a-5p, hsa-miR-500a-3p, hsa-miR-6739-5p, hsa-miR-548l, hsa-miR-4280, hsa-miR-4478, hsa-miR-3658, hsa-miR-6789-5p, hsa-miR-6895-3p,
hsa-miR-6729-3p, hsa-miR-6810-5p, hsa-miR-4724-5p, hsa-miR-18a-3p, hsa-miR-199a-5p, hsa-miR-224-5p, hsa-miR-9-5p, hsa-miR-1185-2-3p, hsa-miR-30c-5p, hsa-miR-4274, hsa-miR-4424, hsa-miR-323b-3p, hsa-miR-6894-3p, hsa-miR-215-5p, hsa-miR-6854-5p, hsa-miR-383-5p, hsa-miR-4310, hsa-miR-1183, hsa-miR-1296-3p, hsa-miR-527, hsa-miR-7111-5p, hsa-miR-3680-3p, hsa-miR-7114-5p, hsa-miR-509-3-5p, hsa-miR-3120-3p,
hsa-miR-218-1-3p, hsa-miR-1245a, hsa-miR-369-3p, hsa-miR-450b-5p, hsa-miR-513c-3p, hsa-miR-664b-5p, hsa-miR-4268, hsa-miR-6867-3p, hsa-miR-10a-5p, hsa-miR-146a-3p, hsa-miR-425-5p, hsa-miR-520e-3p, hsa-miR-5010-5p, hsa-miR-499b-3p, hsa-miR-6871-3p, hsa-miR-7158-5p, hsa-miR-605-5p, hsa-miR-6838-3p, hsa-miR-487a-3p, hsa-miR-4722-3p, hsa-miR-193a-5p, hsa-miR-8072, hsa-miR-4508, hsa-miR-520a-3p, hsa-miR-670-3p,
hsa-miR-1268b, hsa-miR-574-5p, hsa-miR-4294, hsa-miR-5011-5p, hsa-miR-548x-5p, hsa-miR-3142, hsa-miR-661, hsa-miR-625-5p, hsa-miR-557, hsa-miR-181a-2-3p, hsa-miR-6879-3p, hsa-miR-7-1-3p, hsa-miR-3180-3p, hsa-miR-29b-1-5p, hsa-miR-4690-3p, hsa-miR-4423-5p, hsa-miR-372-3p, hsa-miR-4524a-3p, hsa-miR-3612, hsa-miR-660-3p, hsa-miR-1912-3p, hsa-miR-590-5p, hsa-miR-15b-5p, hsa-miR-4320, hsa-miR-4803,
hsa-miR-214-3p, hsa-miR-576-5p, hsa-miR-4723-3p, hsa-miR-4797-5p, hsa-miR-3123, hsa-miR-128-3p, hsa-miR-6873-5p, hsa-miR-3122, hsa-miR-30a-5p, hsa-miR-3692-5p, hsa-miR-3130-3p, hsa-miR-4710, hsa-miR-505-3p, hsa-miR-8073, hsa-miR-561-3p, hsa-miR-3155a, hsa-miR-4667-3p, hsa-miR-3976, hsa-miR-6781-5p, hsa-miR-3201, hsa-miR-3692-3p, hsa-miR-4688, hsa-miR-6133, hsa-miR-153-5p, hsa-miR-3665,
hsa-miR-519c-3p, hsa-miR-3688-3p, hsa-miR-216a-3p, hsa-miR-4775, hsa-miR-302c-5p, hsa-miR-548ac, hsa-miR-6768-3p, hsa-miR-3681-3p, hsa-miR-326, hsa-miR-4285, hsa-miR-6876-5p, hsa-miR-3187-3p, hsa-miR-4492, hsa-miR-6860, hsa-miR-519a-3p, hsa-miR-6838-5p, hsa-miR-6852-5p, hsa-miR-548i, hsa-miR-4728-5p, hsa-miR-4531, hsa-miR-6835-3p, hsa-miR-6885-3p, hsa-miR-320c, hsa-miR-28-3p, hsa-miR-622,
hsa-miR-8083, hsa-miR-4763-3p, hsa-miR-3978, hsa-miR-6777-5p, hsa-miR-519d-3p, hsa-miR-3190-3p, hsa-miR-4732-5p, hsa-miR-6717-5p, hsa-miR-548au-5p, hsa-miR-4436b-5p, hsa-miR-6769a-3p, hsa-miR-216b-5p, hsa-miR-6764-3p, hsa-miR-5006-3p, hsa-miR-98-5p, hsa-miR-18b-3p, hsa-miR-129-1-3p, hsa-miR-4524a-5p, hsa-miR-1257, hsa-miR-4797-3p, hsa-miR-3125, hsa-miR-4776-3p, hsa-miR-711, hsa-miR-608, hsa-miR-6747-5p,
hsa-miR-215-3p, hsa-miR-3187-5p, hsa-miR-548a-5p, hsa-miR-4706, hsa-let-7g-5p, hsa-miR-335-3p, hsa-miR-377-3p, hsa-miR-6808-5p, hsa-miR-6833-5p, hsa-miR-4525, hsa-miR-4632-3p, hsa-miR-567, hsa-miR-6743-5p, hsa-miR-2861, hsa-miR-374b-5p, hsa-miR-6083, hsa-miR-4652-3p, hsa-miR-4458, hsa-miR-25-5p, hsa-miR-3646, hsa-miR-8080, hsa-miR-4277, hsa-miR-30d-5p, hsa-miR-146a-5p, hsa-miR-548k,
hsa-miR-603, hsa-miR-429, hsa-miR-7853-5p, hsa-miR-3678-3p, hsa-miR-7973, hsa-miR-103a-3p, hsa-miR-29b-2-5p, hsa-miR-1304-5p, hsa-miR-4515, hsa-miR-6779-5p, hsa-miR-24-3p, hsa-miR-5581-3p, hsa-miR-99b-3p, hsa-miR-4438, hsa-miR-8068, hsa-miR-3169, hsa-miR-541-5p, hsa-miR-5001-5p, hsa-miR-4777-3p, hsa-miR-2276-3p, hsa-miR-3929, hsa-miR-6859-3p, hsa-miR-523-5p, hsa-miR-4276, hsa-miR-5089-5p,
hsa-miR-3928-3p, hsa-miR-371a-3p, hsa-miR-744-5p, hsa-miR-4512, hsa-miR-8065, hsa-miR-3915, hsa-miR-141-5p, hsa-miR-6888-3p, hsa-miR-4540, hsa-miR-6875-3p, hsa-miR-5009-3p, hsa-miR-5681a, hsa-miR-6754-5p, hsa-miR-1910-3p, hsa-miR-3151-5p, hsa-miR-6499-3p, hsa-miR-3153, hsa-miR-4790-3p, hsa-miR-6841-5p, hsa-miR-665, hsa-miR-3178, hsa-miR-4695-5p, hsa-miR-4632-5p, hsa-miR-7155-5p, hsa-miR-6781-3p,
hsa-miR-519b-5p, hsa-miR-7-2-3p, hsa-miR-6821-3p, hsa-miR-4284, hsa-miR-4791, hsa-miR-3685, hsa-miR-1299, hsa-miR-6820-3p, hsa-miR-8076, hsa-miR-4789-3p, hsa-miR-1304-3p, hsa-miR-193b-3p, hsa-miR-6858-5p, hsa-miR-6837-5p, hsa-miR-221-3p, hsa-miR-922, hsa-miR-1224-5p, hsa-miR-4682, hsa-miR-8085, hsa-miR-1229-3p, hsa-miR-4311, hsa-miR-3944-5p, hsa-miR-6883-3p, hsa-miR-3921, hsa-miR-19b-3p,
hsa-miR-7114-3p, hsa-miR-6741-3p, hsa-miR-6752-3p, hsa-miR-1915-3p, hsa-miR-6892-3p, hsa-miR-338-5p, hsa-miR-2681-5p, hsa-miR-10a-3p, hsa-miR-4488, hsa-miR-1226-3p, hsa-miR-3135b, hsa-miR-4695-3p, hsa-miR-1227-5p, hsa-miR-4436b-3p, hsa-let-7f-2-3p, hsa-miR-6760-3p, hsa-miR-4639-3p, hsa-miR-628-5p, hsa-miR-3065-5p, hsa-miR-224-3p, hsa-miR-548j-3p, hsa-miR-30d-3p, hsa-miR-5706, hsa-miR-764, hsa-miR-3180,
hsa-miR-100-5p, hsa-miR-27a-5p, hsa-miR-876-3p, hsa-miR-574-3p, hsa-miR-3619-3p, hsa-miR-502-3p, hsa-miR-6845-5p, hsa-miR-4524b-3p, hsa-miR-199b-5p, hsa-miR-495-3p, hsa-miR-4755-3p, hsa-miR-513a-5p, hsa-miR-1285-5p, hsa-miR-3140-3p, hsa-miR-6888-5p, hsa-miR-3918, hsa-miR-6165, hsa-miR-4780, hsa-miR-7856-5p, hsa-miR-625-3p, hsa-miR-4774-5p, hsa-miR-2276-5p, hsa-miR-759, hsa-miR-92b-5p, hsa-miR-138-2-3p,
hsa-miR-1250-3p, hsa-miR-450a-5p, hsa-miR-3960, hsa-miR-664b-3p, hsa-miR-548b-3p, hsa-miR-203a-3p, hsa-miR-4703-3p, hsa-miR-892b, hsa-miR-19a-3p, hsa-miR-370-3p, hsa-miR-365a-3p, hsa-miR-496, hsa-miR-6780b-3p, hsa-miR-4433a-5p, hsa-miR-519b-3p, hsa-miR-7158-3p, hsa-miR-3180-5p, hsa-miR-3179, hsa-miR-379-5p, hsa-miR-6780b-5p, hsa-miR-130a-3p, hsa-miR-4482-5p, hsa-miR-4300, hsa-miR-4685-3p, hsa-miR-191-3p,
hsa-miR-4273, hsa-miR-183-5p, hsa-miR-616-5p, hsa-miR-1238-5p, hsa-miR-33a-3p, hsa-miR-6845-3p, hsa-miR-6726-3p, hsa-miR-141-3p, hsa-miR-4698, hsa-miR-3943, hsa-miR-301b-5p, hsa-miR-128-2-5p, hsa-miR-4731-3p, hsa-miR-8061, hsa-miR-6744-5p, hsa-miR-4795-5p, hsa-miR-3667-5p, hsa-miR-3164, hsa-miR-7154-5p, hsa-miR-7154-3p, hsa-miR-6732-3p, hsa-miR-7106-5p, hsa-miR-4324, hsa-miR-3622b-5p, hsa-let-7a-3p,
hsa-miR-3650, hsa-miR-3194-3p, hsa-miR-4802-3p, hsa-miR-3121-5p, hsa-miR-3188, hsa-miR-6831-5p, hsa-miR-548am-3p, hsa-miR-4270, hsa-miR-569, hsa-miR-548h-3p, hsa-miR-4726-5p, hsa-miR-6790-3p, hsa-miR-6813-5p, hsa-miR-4472, hsa-miR-6818-3p, hsa-miR-4477a, hsa-miR-324-3p, hsa-miR-4762-5p, hsa-miR-6721-5p, hsa-miR-5195-5p, hsa-miR-4517, hsa-miR-548t-3p, hsa-miR-539-5p, hsa-miR-5580-3p, hsa-miR-431-5p,
hsa-miR-4697-5p, hsa-miR-642b-3p, hsa-miR-548f-5p, hsa-miR-1306-5p, hsa-miR-3616-5p, hsa-miR-3927-3p, hsa-miR-607, hsa-miR-6792-3p, hsa-miR-4282, hsa-miR-676-5p, hsa-miR-7113-5p, hsa-miR-378c, hsa-miR-223-3p, hsa-miR-6765-3p, hsa-miR-548aa, hsa-miR-6855-5p, hsa-miR-6825-5p, hsa-miR-204-5p, hsa-miR-5000-5p, hsa-miR-4511, hsa-miR-517-5p, hsa-miR-548av-5p, hsa-miR-6788-5p, hsa-miR-1249-5p, hsa-miR-365b-5p,
hsa-miR-6513-5p, hsa-miR-6770-3p, hsa-miR-6859-5p, hsa-miR-92b-3p, hsa-miR-5696, hsa-miR-450a-1-3p, hsa-miR-4693-5p, hsa-miR-6832-3p, hsa-miR-455-5p, hsa-miR-422a, hsa-miR-3065-3p, hsa-miR-4537, hsa-miR-6787-5p, hsa-miR-6734-3p, hsa-miR-5698, hsa-miR-6507-3p, hsa-miR-6861-5p, hsa-miR-4314, hsa-miR-548ad-5p, hsa-miR-548u, hsa-miR-421, hsa-miR-4773, hsa-miR-7851-3p, hsa-miR-20b-5p, hsa-miR-302e,
hsa-miR-3199, hsa-miR-6747-3p, hsa-miR-106b-3p, hsa-miR-3924, hsa-miR-511-3p, hsa-miR-1470, hsa-miR-132-3p, hsa-miR-196b-5p, hsa-miR-940, hsa-miR-133a-3p, hsa-miR-3666, hsa-miR-3663-5p, hsa-miR-138-5p, hsa-miR-147a, hsa-miR-4716-3p, hsa-miR-6763-5p, hsa-miR-643, hsa-miR-30b-5p, hsa-miR-1260b, hsa-miR-1255b-5p, hsa-miR-4718, hsa-miR-532-3p, hsa-miR-642b-5p, hsa-miR-5010-3p, hsa-miR-3192-5p,
hsa-miR-6833-3p, hsa-miR-5571-5p, hsa-miR-1268a, hsa-miR-346, hsa-miR-509-3p, hsa-miR-6778-5p, hsa-miR-5590-3p, hsa-miR-4672, hsa-miR-155-3p, hsa-miR-519a-5p, hsa-miR-6512-5p, hsa-miR-20a-5p, hsa-miR-503-5p, hsa-miR-6727-3p, hsa-miR-7843-3p, hsa-miR-4756-3p, hsa-miR-6857-5p, hsa-miR-6769a-5p, hsa-miR-4441, hsa-miR-6759-3p, hsa-miR-194-5p, hsa-miR-6720-5p, hsa-miR-219a-1-3p, hsa-miR-8054, hsa-miR-548y,
hsa-miR-3124-3p, hsa-miR-6846-3p, hsa-miR-5190, hsa-miR-544b, hsa-miR-4524b-5p, hsa-miR-520d-3p, hsa-miR-325, hsa-miR-4495, hsa-miR-8052, hsa-miR-92a-3p, hsa-miR-6890-5p, hsa-miR-1324, hsa-miR-374b-3p, hsa-miR-186-3p, hsa-miR-330-5p, hsa-miR-4723-5p, hsa-miR-23a-3p, hsa-miR-3183, hsa-miR-5006-5p, hsa-miR-4725-5p, hsa-miR-500b-3p, hsa-miR-376a-5p, hsa-miR-892c-3p, hsa-miR-34b-3p, hsa-miR-6501-5p,
hsa-miR-1248, hsa-miR-514a-5p, hsa-miR-6894-5p, hsa-miR-770-5p, hsa-miR-4726-3p, hsa-miR-423-3p, hsa-miR-580-5p, hsa-miR-887-5p, hsa-miR-4768-3p, hsa-miR-762, hsa-miR-5572, hsa-miR-548n, hsa-miR-4675, hsa-miR-6828-5p, hsa-miR-365a-5p, hsa-miR-1200, hsa-miR-1261, hsa-miR-374c-3p, hsa-miR-4283, hsa-miR-2277-3p, hsa-miR-4297, hsa-miR-6819-5p, hsa-miR-4306, hsa-miR-7705, hsa-miR-135a-5p,
hsa-miR-4755-5p, hsa-miR-7854-3p, hsa-miR-6760-5p, hsa-miR-4709-3p, hsa-miR-8060, hsa-miR-4757-3p, hsa-miR-1913, hsa-miR-760, hsa-miR-4745-5p, hsa-miR-4735-3p, hsa-miR-6730-3p, hsa-miR-6853-5p, hsa-miR-548bb-3p, hsa-miR-208b-3p, hsa-miR-3177-3p, hsa-miR-337-3p, hsa-miR-641, hsa-miR-559, hsa-miR-4465, hsa-miR-499a-3p, hsa-miR-216a-5p, hsa-miR-6830-5p, hsa-miR-451b, hsa-miR-3689c, hsa-miR-885-5p,
hsa-miR-4433a-3p, hsa-miR-320a-3p, hsa-miR-3927-5p, hsa-miR-518d-5p, hsa-miR-6765-5p, hsa-miR-3606-3p, hsa-miR-301a-3p, hsa-miR-7845-5p, hsa-miR-5703, hsa-miR-466, hsa-miR-1292-3p, hsa-miR-148a-3p, hsa-miR-636, hsa-miR-410-3p, hsa-miR-4789-5p, hsa-miR-488-3p, hsa-miR-33a-5p, hsa-miR-5571-3p, hsa-miR-4765, hsa-miR-497-3p, hsa-miR-3157-5p, hsa-miR-192-3p, hsa-miR-4761-3p, hsa-miR-595, hsa-miR-1178-3p,
hsa-miR-375-3p, hsa-miR-4482-3p, hsa-miR-4660, hsa-miR-5692b, hsa-miR-182-3p, hsa-miR-6749-5p, hsa-miR-373-3p, hsa-miR-6776-5p, hsa-miR-522-5p, hsa-miR-1237-5p, hsa-miR-937-5p, hsa-miR-4253, hsa-miR-612, hsa-miR-4676-5p, hsa-miR-23c, hsa-miR-6797-5p, hsa-miR-6835-5p, hsa-miR-6812-5p, hsa-miR-425-3p, hsa-miR-6507-5p, hsa-miR-4742-3p, hsa-miR-6809-3p, hsa-miR-331-3p, hsa-miR-103a-2-5p, hsa-miR-3158-5p,
hsa-miR-146b-5p, hsa-miR-4252, hsa-miR-6890-3p, hsa-miR-3617-5p, hsa-miR-4476, hsa-miR-6085, hsa-miR-4638-5p, hsa-miR-6737-5p, hsa-miR-302b-3p, hsa-miR-4735-5p, hsa-miR-578, hsa-miR-6866-3p, hsa-miR-6824-3p, hsa-miR-423-5p, hsa-miR-4534, hsa-miR-548d-5p, hsa-miR-1197, hsa-miR-6771-3p, hsa-miR-548am-5p, hsa-miR-555, hsa-miR-6877-5p, hsa-miR-145-5p, hsa-miR-3137, hsa-miR-1343-3p, hsa-miR-3129-5p,
hsa-miR-888-5p, hsa-miR-3126-5p, hsa-miR-142-5p, hsa-miR-6851-5p, hsa-miR-411-5p, hsa-miR-5587-5p, hsa-miR-1184, hsa-miR-6879-5p, hsa-miR-4719, hsa-miR-19a-5p, hsa-miR-8089, hsa-miR-542-3p, hsa-miR-509-5p, hsa-miR-130a-5p, hsa-miR-30e-3p, hsa-miR-126-3p, hsa-miR-652-3p, hsa-miR-548ap-5p, hsa-miR-126-5p, hsa-miR-4490, hsa-miR-32-5p, hsa-miR-513b-5p, hsa-miR-3664-3p, hsa-miR-1303, hsa-miR-28-5p,
hsa-miR-6818-5p, hsa-miR-30e-5p, hsa-miR-449a, hsa-miR-575, hsa-miR-409-5p, hsa-miR-193b-5p, hsa-miR-628-3p, hsa-miR-767-3p, hsa-miR-3936, hsa-miR-302f, hsa-miR-4262, hsa-miR-361-5p, hsa-miR-548ae-3p, hsa-miR-592, hsa-miR-203a-5p, hsa-miR-27b-3p, hsa-miR-17-3p, hsa-let-7c-3p, hsa-miR-6785-5p, hsa-miR-302a-3p, hsa-miR-877-3p, hsa-miR-3938, hsa-miR-134-5p, hsa-miR-1266-5p, hsa-miR-548aj-5p,
hsa-miR-526b-5p, hsa-miR-199b-3p, hsa-miR-708-3p, hsa-miR-3911, hsa-miR-1245b-3p, hsa-miR-4747-5p, hsa-miR-143-3p, hsa-miR-920, hsa-miR-5681b, hsa-miR-548ae-5p, hsa-miR-1199-3p, hsa-miR-302a-5p, hsa-miR-935, hsa-miR-3120-5p, hsa-miR-96-5p, hsa-miR-548h-5p, hsa-miR-5692c, hsa-miR-5197-3p, hsa-miR-6786-3p, hsa-miR-7109-3p, hsa-miR-200a-3p, hsa-miR-1246, hsa-miR-552-3p, hsa-miR-374a-5p, hsa-miR-124-5p,
hsa-miR-1343-5p, hsa-miR-1205, hsa-miR-552-5p, hsa-miR-498-5p, hsa-miR-5187-5p, hsa-miR-144-3p, hsa-miR-4694-3p, hsa-miR-5089-3p, hsa-miR-6847-3p, hsa-miR-5579-3p, hsa-miR-1283, hsa-miR-124-3p, hsa-miR-654-3p, hsa-miR-582-5p, hsa-miR-6073, hsa-miR-497-5p, hsa-miR-378a-5p, hsa-miR-4290, hsa-miR-3652, hsa-miR-185-3p, hsa-miR-6881-3p, hsa-miR-3934-5p, hsa-miR-101-5p, hsa-miR-5193, hsa-miR-6864-3p,
hsa-miR-6866-5p, hsa-miR-4782-5p, hsa-miR-3152-5p, hsa-miR-558, hsa-miR-2113, hsa-miR-4271, hsa-miR-8077, hsa-miR-5584-5p, hsa-miR-1307-3p, hsa-miR-3689a-3p, hsa-miR-548ah-3p, hsa-miR-4279, hsa-miR-1289, hsa-miR-3913-3p, hsa-miR-23b-3p, hsa-miR-7112-5p, hsa-miR-548as-5p, hsa-miR-3157-3p, hsa-miR-6773-3p, hsa-miR-4510, hsa-miR-411-3p, hsa-miR-3155b, hsa-miR-6886-3p, hsa-miR-454-3p, hsa-miR-5002-3p,
hsa-miR-3672, hsa-miR-4456, hsa-miR-6124, hsa-miR-5697, hsa-miR-8079, hsa-miR-6789-3p, hsa-miR-3934-3p, hsa-miR-520g-3p, hsa-miR-3690, hsa-miR-891a-3p, hsa-miR-8064, hsa-miR-4664-5p, hsa-miR-519c-5p, hsa-miR-454-5p, hsa-miR-664a-3p, hsa-miR-4430, hsa-miR-451a, hsa-miR-3908, hsa-miR-6887-5p, hsa-miR-30b-3p, hsa-miR-526b-3p, hsa-miR-4489, hsa-miR-618, hsa-miR-6771-5p, hsa-miR-410-5p,
hsa-miR-6870-5p, hsa-miR-3691-3p, hsa-miR-139-5p, hsa-miR-519d-5p, hsa-miR-409-3p, hsa-miR-6739-3p, hsa-miR-140-5p, hsa-miR-206, hsa-miR-3922-5p, hsa-miR-663a, hsa-miR-1468-3p, hsa-miR-507, hsa-miR-1909-5p, hsa-miR-7151-3p, hsa-miR-4768-5p, hsa-miR-3689b-3p, hsa-miR-500a-5p, hsa-miR-6884-5p, hsa-miR-1207-3p, hsa-miR-4434, hsa-miR-17-5p, hsa-miR-1262, hsa-miR-605-3p, hsa-miR-299-3p, hsa-miR-653-5p,
hsa-miR-6783-5p, hsa-miR-4463, hsa-miR-3691-5p, hsa-miR-3147, hsa-miR-4743-5p, hsa-miR-4717-3p, hsa-miR-188-5p, hsa-miR-219b-3p, hsa-miR-3678-5p, hsa-miR-1251-5p, hsa-miR-4425, hsa-miR-544a, hsa-miR-3925-5p, hsa-miR-6878-5p, hsa-miR-585-3p, hsa-miR-6715a-3p, hsa-miR-877-5p, hsa-miR-875-3p, hsa-miR-6791-5p, hsa-miR-8082, hsa-let-7a-5p, hsa-miR-1252-5p, hsa-miR-6873-3p, hsa-miR-143-5p, hsa-miR-190a-5p,
hsa-miR-4712-3p, hsa-miR-6734-5p, hsa-miR-297, hsa-miR-1294, hsa-miR-1260a, hsa-let-7b-3p, hsa-miR-6726-5p, hsa-miR-4486, hsa-miR-127-5p, hsa-miR-154-3p, hsa-miR-769-5p, hsa-miR-4666a-3p, hsa-miR-939-3p, hsa-miR-4505, hsa-miR-637, hsa-miR-4254, hsa-miR-4692, hsa-miR-26a-5p, hsa-miR-7156-5p, hsa-miR-4454, hsa-miR-4480, hsa-miR-6736-3p, hsa-miR-4767, hsa-miR-4801, hsa-miR-4264,
hsa-miR-1976, hsa-miR-6811-3p, hsa-miR-4804-3p, hsa-miR-10b-5p, hsa-miR-938, hsa-miR-181a-5p, hsa-miR-33b-5p, hsa-miR-4741, hsa-miR-6757-3p, hsa-miR-766-3p, hsa-miR-5004-5p, hsa-miR-378i, hsa-miR-4257, hsa-miR-190b-5p, hsa-miR-7847-3p, hsa-miR-518a-5p, hsa-miR-1207-5p, hsa-miR-6722-3p, hsa-miR-3194-5p, hsa-miR-7843-5p, hsa-miR-152-3p, hsa-miR-3152-3p, hsa-miR-6836-3p, hsa-miR-6504-3p, hsa-miR-6768-5p,
hsa-miR-6780a-5p, hsa-miR-6893-3p, hsa-miR-3662, hsa-miR-4696, hsa-let-7b-5p, hsa-miR-378a-3p, hsa-miR-642a-3p, hsa-miR-668-3p, hsa-miR-5690, hsa-miR-328-5p, hsa-miR-378d, hsa-miR-548aj-3p, hsa-miR-548ah-5p, hsa-miR-30a-3p, hsa-miR-584-5p, hsa-miR-2467-3p, hsa-miR-342-5p, hsa-miR-26b-5p, hsa-miR-483-3p, hsa-miR-6783-3p, hsa-miR-6742-5p, hsa-miR-6762-3p, hsa-miR-3941, hsa-miR-149-5p, hsa-miR-29a-3p,
hsa-miR-4776-5p, hsa-miR-4291, hsa-miR-1908-5p, hsa-miR-193a-3p, hsa-miR-3197, hsa-miR-548z, hsa-miR-6132, hsa-miR-6858-3p, hsa-miR-379-3p, hsa-miR-21-5p, hsa-miR-568, hsa-miR-6821-5p, hsa-miR-1180-5p, hsa-miR-6515-5p, hsa-miR-8062, hsa-miR-6777-3p, hsa-miR-744-3p, hsa-miR-29b-3p, hsa-miR-4795-3p, hsa-miR-1249-3p, hsa-miR-4691-3p, hsa-miR-7109-5p, hsa-miR-802, hsa-miR-186-5p, hsa-miR-371b-3p,
hsa-miR-627-3p, hsa-miR-3130-5p, hsa-miR-4666b, hsa-miR-362-3p, hsa-miR-615-3p, hsa-miR-583, hsa-miR-520f-3p, hsa-miR-6130, hsa-miR-5047, hsa-miR-376b-3p, hsa-miR-6827-5p, hsa-miR-455-3p, hsa-miR-548v, hsa-miR-365b-3p, hsa-miR-211-5p, hsa-miR-9-3p, hsa-miR-1288-5p, hsa-miR-3139, hsa-miR-6128, hsa-miR-149-3p, hsa-miR-486-5p, hsa-miR-4716-5p, hsa-miR-433-5p, hsa-miR-640, hsa-miR-4717-5p,
hsa-miR-541-3p, hsa-miR-494-3p, hsa-miR-4686, hsa-miR-8485, hsa-miR-484, hsa-miR-211-3p, hsa-miR-195-5p, hsa-miR-6719-3p, hsa-miR-504-3p, hsa-miR-3173-3p, hsa-miR-6807-3p, hsa-miR-4772-3p, hsa-miR-34c-5p, hsa-miR-1193, hsa-miR-378h, hsa-miR-4302, hsa-miR-4778-5p, hsa-miR-6834-5p, hsa-miR-142-3p, hsa-miR-4516, hsa-miR-4720-3p, hsa-miR-1208, hsa-miR-204-3p, hsa-miR-5582-3p, hsa-miR-1264,
hsa-miR-8055, hsa-miR-5693, hsa-miR-6131, hsa-miR-889-3p, hsa-miR-2054, hsa-miR-6814-5p, hsa-miR-579-3p, hsa-miR-650, hsa-miR-210-3p, hsa-miR-216b-3p, hsa-miR-373-5p, hsa-miR-874-3p, hsa-miR-510-3p, hsa-miR-1253, hsa-miR-181d-5p, hsa-miR-6736-5p, hsa-miR-3170, hsa-miR-187-5p, hsa-miR-6735-5p, hsa-miR-619-3p, hsa-let-7i-5p, hsa-miR-135b-3p
